# GTEx Esophagus 20-29 vs 50-59

Organism: Homo sapiens
Source: Harmonizome dataset GTEx Tissue-Specific Aging Signatures
Set type: tissue sample
Association: gene-tissue sample associations by differential expression of gene across tissue samples
Measurement: gene expression by RNA-seq

aging signature described by "GTEx [Tissue] [Background Age] vs [Sample Age]" (Genotype Tissue Expression)

Increased expression (250):
EYA4, KIF23-AS1, RORB, PTCHD4, FOXD2-AS1, LINC02696, TFAP2E, LSMEM1, TMEM81, CLEC2B, FAM111A, OXER1, EDA2R, ZBTB48, NSUN6, MSANTD2, SLC25A37, PCDHB2, EXOC3L4, ADORA1, BTN3A2, PCNX4, LINC02981, CLDN15, PCED1A,
APOBEC3D, TMEM260, SPON2, ADRA1A, IRF3, TBX19, HBA2, LRRC37A3, EGFR-AS1, TMEM116, DNASE1, FAM234B, NLRP1, AGAP5, IRX6, MRC2, RAD52, RPS3AP38, SHROOM1, HBB, ZGLP1, PIDD1, BGLAP, OMG, LEAP2,
ZNF721, SFXN5, PARP10, PON3, TCAP, KANTR, FCSK, ZFYVE27, ESR1, SAP25, NPFF, TRIM22, BORCS8-MEF2B, HYMAI, VWCE, CP, THBS4-AS1, LINC00506, ANXA2R, HOXD8, RPS4XP16, ATP1A1-AS1, THOC1, RSRP1, ZNF692,
NTAN1P2, C16orf89, HOXD3, LTBP2, SRGAP2, LRRC2, ADAM23, SPDYA, CTBP1, LUC7L, MZF1, CSAD, MMP17, CHKB, LRRC69, DNASE1L2, INTS6-AS1, FGF14, LINC00205, FOXP1-DT, ZNF678, PAG1, ANKRD23, RADX, SMG9,
KAT2A, ADAMTSL2, LINC00174, KHDC4, TNFRSF14, FGF17, CHORDC1, KCNQ1OT1, LOXL2-AS1, PEX6, ABCD4, XPNPEP3, TRIM58, ZNF785, SULT1A3, KLHL3, SANBR, PLXDC2, CHROMR, DLL4, TAS2R20, C1orf220, GDF15, BTN3A1, IL15,
STAT2, IL15RA, GNPTG, MUTYH, TAFAZZIN, ASB3, CCDC154, CEP164, PRR3, RERG, LIME1, LOC100130357, AP4B1-AS1, MIB2, E2F5, RBM12B, INTS6L, LINC00449, TDRD10, TRPV1, NUTM2B-AS1, DUSP13B, GLCCI1, SEMA6A-AS1, MDM4,
CMTM1, CDRT4, POLG2, CDK10, PHLDA3, FAM180A, TAS2R5, MCOLN3, ZNG1DP, ELOVL7, PCNX2, MTHFSD, GOT1-DT, CYP2C8, TBCK, PDE7A, LINC01140, SLC26A6, XRCC3, ANKDD1B, KRT222, NAPSA, SLITRK4, HCG27, PHYKPL,
CPT1B, ST3GAL6, CEP19, ABCB9, CA5B, P2RX2, COL27A1, TMSB4XP4, DSE, ASXL3, LIPC, GRIA3, RFTN2, CCL16, ANKRD13D, PLA2G15, RFNG, CEP44, LINC00662, TMEM91, HIF1A-AS3, GRIK4, OSBPL7, LYG1, ATP6V1B1,
BHLHE22, TMEM170A, RGL2, GPNMB, MIR99AHG, CFAP44, EMID1, ENPP3, ASPA, ATXN3, ARHGAP22, CPNE8, WDR27, DTX4, CENATAC, HAGHL, ZNF133, TRA2A, SPMIP8, FLRT1, FMO3, TMEM123-DT, NPIPB4, SPRY1, P2RX7,
CHMP3-AS1, RASSF1, C2orf92, VAX2, PRR33, UBAP1L, CDK5RAP3, GLIS1, GSDMB, ZNF789, FAM193B, STARD3, SETD4, RBM5, LINC01116, FBXO44, CLK1, HOXD9, ING5, TMEM42, MANEA-DT, LUM, TNFRSF10C, RPL13AP26, ZBTB25

Decreased expression (250):
UQCRFS1, PDHB, DLD, DLST, NEFH, WDR82, ZBTB39, NNAT, EID2, WBP11, ZNF229, SEPHS2, PRKAG1, FH, PSMC1, TBCC, ATXN1L, PSMD7, MALSU1, NAGA, ZNF587B, BECN1, FAF1, KAT5, CCNY,
ZNF134, NCBP2AS2, HCCS, RNF139, SDHB, TUBB6, PARL, NOMO2, AIFM1, MCMBP, SUPT4H1, PARP1, PUF60, PSMF1, DAZAP2, PPP1R8, USP9X, CAP1, METAP2, PCBP1, SAP18, ZNF551, FRG1, SNW1, DDX19B,
COPS4, FBXL5, TOX4, CLP1, KBTBD4, UQCRC2, PPP2R5C, IMMT, RNF26, ACO2, CAPZB, RPUSD2, STAU1, IDH3A, CDCA7L, POLR2B, POLR1F, G3BP2, EEF1A1, FGD6, DIABLO, PSMC2, MIR22HG, EIF4H, KHDRBS1,
DDX1, ZNF304, C5orf22, KTI12, PSMD13, STRAP, RIOX1, RTCB, MIF4GD, CUL1, ETFA, SARS1, ABCF1, NSMCE2, MAD2L1BP, TMEM183A, PSMD6, PPP1R11, SMARCC1, CDC23, RRAGA, ZNF649, GPKOW, DDX42, ASB8,
DDB1, SF3A3, SDAD1, MDH1, TSR1, PRDX3, IK, PAIP1, RNASEH1, HPS6, INTS12, MKRN2, M6PR, HNRNPUL1, POLR3C, CSTF2T, SUPT16H, RBBP7, ZFP91, MAPRE1, LRRC42, SMARCE1, AATF, PDHX, SNRPB2,
C6orf47, ZNF416, CHAMP1, DAP3, GDE1, VPS26C, CHD4, ADSL, DYNC1I2, PWP1, SIPA1L1, PLAA, HADHA, OLAH, NDUFS1, LTK, KPNA1, HNRNPK, C18ORF21, HADHB, EIF2S1, USP16, EIF3L, ATP5F1A, USP39,
SUCLG2, ALAS1, ATP5F1C, LINC02615, MRPL35, DHX40, RTF1, VDAC3, CLTC, EMC3, RBM15B, NUBPL, TMEM167B, NCOA4, DDX28, PPARA, NUBP1, EIF3A, MFSD6, ZNF629, HMGN4, SNAP29, PCCA, PSMD8, NDUFA6,
MRPL2, KPNA3, NAF1, NOC2LP1, SIN3A, NAA30, MUL1, IDH3B, UTP3, TES, HNRNPUL2, AIMP2, PAIP2, DCAF7, DYNLL2, CCDC25, GOLGA7, ECHDC1, PFKP, QRICH1, RIOK2, ZNF518B, ZNF256, BZW2, YBX1,
UBE2H, GRSF1, KLHL11, AIMP1, FBXL18, ATP6V1E1, LSM1, SNRNP200, PRPF6, STOML2, HSDL2, NFX1, ADAMTS8, ANAPC15, TRAPPC12, KGD4, SMU1, CNTF, CHCHD3, ACTRT3, CUL2, MAPKAP1, DDX19A, MRPL15, OPA1,
COPB2-DT, XRN2, PTGS1, IMP4, AFG3L2, RAD23A, TIMM10B, XRCC6, SCO1, DRG1, SF3B4, MED1, IKBKG, PDHA1, KPNA4, SERAC1, COX10, HNRNPA0, DCLRE1A, OXCT1, CLIP1, MRPL36, COPS5, ABRAXAS2, SDHA
